microtubule cytoskeleton organization
Candida parapsilosis CDC317, Gene Ontology annotations

A process that is carried out at the cellular level which results in the assembly, arrangement of constituent parts, or disassembly of cytoskeletal structures comprising microtubules and their associated proteins.

Identifier: GO:0000226
Synonyms: microtubule cytoskeleton organisation
Parent terms: is a cytoskeleton organization; is a microtubule-based process
Child terms with annotated genes: microtubule nucleation (1); spindle organization (10); establishment or maintenance of microtubule cytoskeleton polarity (1); microtubule organizing center organization (5); microtubule polymerization or depolymerization (1); cytoplasmic microtubule organization (3); ascospore-type prospore-specific spindle pole body remodeling (2); microtubule anchoring (1); microtubule cytoskeleton organization involved in mitosis (8)
Aspect: biological process
Evidence codes: IEA electronic annotation

Genes annotated directly (3):
- ASE1 (Ase1p): acts upstream of or within, IEA
- CBK1 (serine/threonine protein kinase): acts upstream of or within, IEA
- RHO3 (Rho family GTPase): acts upstream of or within, IEA

Further genes annotated to more specific terms (13):
- TUB2 (beta-1 tubulin)
- SEC14 (phosphatidylinositol/phosphatidylcholine transfer protein)
- CMD1 (calmodulin)
- NUF2 (kinetochore-associated Ndc80 complex subunit)
- CPAR2_201100 (uncharacterized protein)
- CPAR2_805780 (uncharacterized protein)
- TUB1 (alpha-tubulin)
- TUB4 (gamma-tubulin)
- YPT31 (Rab family GTPase)
- CPAR2_202320 (centrin)
- CPAR2_204760 (uncharacterized protein)
- CPAR2_801160 (uncharacterized protein)
- AFL1 (inositol polyphosphate kinase)
